Neurotic disorder
Homo sapiens, Enrichr library Jensen DISEASES

Set type: genes associated with a disease
Resource: http://diseases.jensenlab.org/

Genes (9):
- FBXW2 (F-box and WD repeat domain containing 2)
- GPX4 (glutathione peroxidase 4)
- LIPN (lipase family member N)
- LY86 (lymphocyte antigen 86)
- LY96 (lymphocyte antigen 96)
- MFSD8 (major facilitator superfamily domain containing 8)
- SLC22A12 (solute carrier family 22 member 12)
- SNRPD1 (small nuclear ribonucleoprotein D1 polypeptide)
- SPTSSB (serine palmitoyltransferase small subunit B)
